Gene list: iodoacetamide CTD 00006160
Species: Homo sapiens
Database: Enrichr library DSigDB
Set type: genes related to a drug: targets, kinase assay hits, perturbation signatures and literature links
Resource: http://tanlab.ucdenver.edu/DSigDB/DSigDBv1.0/

Genes (22):
ALDH1A1, ALOX15, CYP1A2, CYP3A4, EHMT2, F11, F13A1, FUT8, GLA, HSD17B10, KAT2A, KDM4E, KEAP1, MPHOSPH8, NAT1, NAT2, RGS4, SP1, THPO, TP53, USP2, VDR
